GO term: cortisol biosynthetic process
Species: Macaca mulatta
Database: Gene Ontology annotations
Description: The chemical reactions and pathways resulting in the formation of cortisol, the steroid hormone 11-beta-17,21-trihydroxypregn-4-ene-3,20-dione. Cortisol is synthesized from cholesterol in the adrenal gland and controls carbohydrate, fat and protein metabolism and has anti-inflammatory properties.
Identifier: GO:0034651
Synonyms: cortisol biosynthesis; cortisol formation; cortisol synthesis
Parent terms: is a glucocorticoid biosynthetic process; is a primary alcohol biosynthetic process; is a cortisol metabolic process; is a ketone biosynthetic process; is a olefinic compound biosynthetic process; is a tertiary alcohol biosynthetic process
Aspect: biological process
Evidence codes: IEA electronic annotation

Genes annotated directly: involved in, IEA (5):
- CYP11B1 (cytochrome P450 family 11 subfamily B member 1)
- CYP11B2 (cytochrome P450 family 11 subfamily B member 2)
- CYP17A1 (cytochrome P450 family 17 subfamily A member 1)
- CACNA1H (calcium voltage-gated channel subunit alpha1 H)
- CYP21A2 (cytochrome P450 family 21 subfamily A member 2)
